Set: vitelliform macular dystrophy
Species: Homo sapiens
Database: Harmonizome dataset DISEASES Text-mining Gene-Disease Association Evidence Scores
Description: A macular degeneration that can cause progressive vision loss, it is characterized by the disruption of cells in a small area near the center of the retina, the macula. (Human Disease Ontology, DOID_0050661)
Set type: disease
Association: gene-disease associations from automated text-mining of biomedical literature
Measurement: association by text-mining

Genes (69):
- BEST1 (bestrophin 1)
- BEST2 (bestrophin 2)
- BEST4 (bestrophin 4)
- ABCA4 (ATP binding cassette subfamily A member 4)
- PRPH2 (peripherin 2)
- ROM1 (retinal outer segment membrane protein 1)
- SCGB1A1 (secretoglobin family 1A member 1)
- BEST3 (bestrophin 3)
- FEN1 (flap structure-specific endonuclease 1)
- GPT (glutamic--pyruvic transaminase)
- CRX (cone-rod homeobox)
- TIMP3 (TIMP metallopeptidase inhibitor 3)
- IMPG1 (interphotoreceptor matrix proteoglycan 1)
- RAB40AL (RAB40A like)
- MITF (melanocyte inducing transcription factor)
- SYT7 (synaptotagmin 7)
- SOX8 (SRY-box transcription factor 8)
- SRSF5 (serine and arginine rich splicing factor 5)
- DDB1 (damage specific DNA binding protein 1)
- OTX2 (orthodenticle homeobox 2)
- GUCY2D (guanylate cyclase 2D, retinal)
- C1orf174 (chromosome 1 open reading frame 174)
- OTX1 (orthodenticle homeobox 1)
- PRPF3 (pre-mRNA processing factor 3)
- PRPF8 (pre-mRNA processing factor 8)
- GPT2 (glutamic--pyruvic transaminase 2)
- ANO1 (anoctamin 1)
- C1QTNF5 (C1q and TNF related 5)
- EYS (EGF-like photoreceptor maintenance factor)
- PYGM (glycogen phosphorylase, muscle associated)
- AGTR2 (angiotensin II receptor type 2)
- MYRF (myelin regulatory factor)
- CLCA4 (chloride channel accessory 4)
- TRPM1 (transient receptor potential cation channel subfamily M member 1)
- RPE65 (retinoid isomerohydrolase RPE65)
- PLEC (plectin)
- CENPS (centromere protein S)
- CAND2 (cullin associated and neddylation dissociated 2 (putative))
- CLCA2 (chloride channel accessory 2)
- C2 (complement C2)
- ELOVL4 (ELOVL fatty acid elongase 4)
- EFEMP1 (EGF-like fibulin extracellular matrix protein 1)
- CACNA1F (calcium voltage-gated channel subunit alpha1 F)
- TFEB (transcription factor EB)
- SMPD2 (sphingomyelin phosphodiesterase 2)
- SKAP2 (src kinase associated phosphoprotein 2)
- NR2E3 (nuclear receptor subfamily 2 group E member 3)
- CRABP2 (cellular retinoic acid binding protein 2)
- SRSF2 (serine and arginine rich splicing factor 2)
- CLCA1 (chloride channel accessory 1)
- KCNN4 (potassium calcium-activated channel subfamily N member 4)
- PPP2CA (protein phosphatase 2 catalytic subunit alpha)
- SLC8A1 (solute carrier family 8 member A1)
- HADH (hydroxyacyl-CoA dehydrogenase)
- GNB3 (G protein subunit beta 3)
- CRB1 (crumbs cell polarity complex component 1)
- PLIN2 (perilipin 2)
- USH2A (usherin)
- SRSF1 (serine and arginine rich splicing factor 1)
- MYO7A (myosin VIIA)
- RPGR (retinitis pigmentosa GTPase regulator)
- FTO (FTO alpha-ketoglutarate dependent dioxygenase)
- SOX10 (SRY-box transcription factor 10)
- MMP11 (matrix metallopeptidase 11)
- MMP10 (matrix metallopeptidase 10)
- C1QBP (complement C1q binding protein)
- CFB (complement factor B)
- SNCA (synuclein alpha)
- GLS (glutaminase)
